Transcription factor: ZNF784 (zinc finger protein 784)
Species: Homo sapiens
Database: ChEA3 tissue library, fibroblast
Content: genes co-expressed with the factor in samples of this tissue

Co-expressed genes (300):
CYP2A13, RP11-431K24.2, KRTAP15-1, ETF1P3, PRB1, IL6STP1, ANKRD33, VDAC1P11, PXT1, RP11-700P18.1, CYP2D6, H2BP1, AC007041.2, ZNF750, MYO1H, RTL1, NEURL2, ZBTB45P1, ATP8B5P, RP11-570P14.1, AURKAP1, RBKS, RP11-136C24.3, RING1, SPPL2B,
PSTPIP1, RP11-132M7.2, KRT18P60, FTH1P2, LRRC14, RPL3P13, EIF4A2P4, AC087392.1, SLC27A3, PTPA, C19orf73, AC093106.6, CBX8, ZSCAN23, DNAJB12, GGTLC2, MYL12BP1, ZNF282, CTB-1144G6.5, DBIP1, RP1-232L24.1, PRCC, AC069368.3, FAM81A, CC2D1B,
RABGGTB, RNF31, PPP2R3B, ZNF324B, CTD-3092A11.1, TRIP10, ZNF887P, ZGPAT, ZNF710, AXDND1, USF2, RGP1, RPA4, DAPK3, SYDE1, SLC66A2, SYNGAP1, BTBD6, CTD-2345H1.1, SLC2A4RG, RABL6, DIRAS1, HIGD1AP3, SRF, PLPPR2,
ACVR1B, TCTN2, IGF2BP2, MAP3K14, WDTC1, ATXN7L3, ABCF2, AL355480.1, MAP2K2, UBXN6, C9orf43, RP4-612C19.1, FZD2, MLLT1, PIGHP1, RPL24P4, TECPR2, CTDNEP1, TMEM240, PPP6R2, SERBP1P3, RP11-12D5.5, CDC42EP1, RNF215, KLF16,
ZNF865, PRR12, PDIA3P1, SCAF1, OSBPL5, RP11-717K11.2, GNB2, ARHGEF25, CLEC11A, TMEM200B, RPL28, GAS2L1, RGS14, SNX12, EHD1, RP1-228P16.1, REXO1, ZIC1, MYO1C, TATDN2, EFHD2, SRC, PTMS, STAT6, AGAP3,
SNX33, GIPC1, CTD-2410N18.1, RP11-1042B17.1, CSNK1G2, TSC22D4, TLE5, SH2B1, ABTB1, ARL8A, ERF, RPS8, ESRRA, RNPEPL1, CUL9, HS1BP3, CD151, CEP170B, BTBD2, JPH2, ZNF358, TBC1D10B, MBD3, PPDPF, GGA3,
ARL6IP1P1, GNAI2, SMARCD2, MAPKAPK2, MAPK3, RPL13A, NOP56, RFNG, UBA52P5, DNAJB2, SLC4A2, PMS2P7, SCRIB, FAM234A, NELFB, FANCE, KLF13, CTDSP1, MOGS, DDX39B, GRINA, NOMO2, SUGP1, RNF123, SNRNP70,
LASP1, SART1, PRKCSH, TAF1C, SMPD1, SH3GL1, FMNL1, INTS1, ATAD3A, BCAR1, HTR1D, ARHGDIA, HDAC7, FSCN1, IRAK1, GSK3A, CDC42BPB, PLEKHM2, SNTG2, B4GALT2, SYMPK, PPP6R1, CD81, GLYR1, NADK,
LRFN4, HOMER3, PRRC2B, JOSD1, PPP1R9B, PIEZO1, MGAT4B, AP2A1, TNRC18, PA2G4P3, RBM14, TFE3, DEXI, TMEM250, ZNF787, LMF2, FKBP10, TRAF7, RANBP10, TBKBP1, MAPK11, MEIS3, KYAT1, AP2A2, ATOH8,
PNPLA6, EHBP1L1, ANAPC2, DLST, MYL9, NOP56P1, NCOR2, CDR2L, UBTFL11, GDI1, RIC8A, DNM2, WIZ, PCGF2, MAP7D1, DHX37, EVA1B, COMTD1, CUEDC1, NIBAN2, SORBS3, CACTIN, NT5DC2, MARK4, MPND,
PLCG1, CAVIN1, FXR2, ELL, PPP1R12C, KRT8P49, FBRS, ZNF598, NACC1, FURIN, TTYH3, TMEM94, CNTROB, SNHG33, AGAP2, SPPL3, CARM1, MGRN1, ZNF414, TAF15, TMEM259, RPS6KA4, CTXN1, FAM106A, NDST1,
DGKZ, FAM3A, PLXNB2, UBALD1, STK11IP, USP5, RPUSD1, PBX2, GNA12, CNOT12, ISOC2, TEAD3, BAX, LAMP1, TMUB1, PRKACA, CTB-50L17.10, NUCB1, IP6K1, LZTS2, SREBF1, STAT5A, MXRA8, SDF4, ZYX
